Disease: Chronic Hepatitis C
Species: Rattus norvegicus
Database: Rat Genome Database disease ontology annotations
Description: INFLAMMATION of the LIVER in humans that is caused by HEPATITIS C VIRUS lasting six months or more. Chronic hepatitis C can lead to LIVER CIRRHOSIS.
Identifier: DOID:9004017
Parent terms: is a hepatitis C; is a Chronic Hepatitis
Evidence codes: IEP expression pattern; ISO sequence orthology

Genes annotated directly (91):
- Prf1 (perforin 1): disease progression, ISO PMID:25148254
- Kir3dl1 (killer cell immunoglobulin like receptor, three Ig domains and long cytoplasmic tail 1): severity, ISO PMID:19470388; ISO PMID:27239111
- Klrc1 (killer cell lectin like receptor C1): ISO PMID:16322112 | treatment, ISO PMID:20550548; ISO PMID:31218578
- Il12b (interleukin 12B): severity, ISO PMID:15871664
- Ncr1 (natural cytotoxicity triggering receptor 1): ISO PMID:20550548; ISO PMID:23813131 | disease progression, ISO PMID:21168454; ISO PMID:25148254 | treatment, ISO PMID:16322112; ISO PMID:21695691; ISO PMID:31218578
- Tnf (tumor necrosis factor): ISO PMID:9047083 | severity, ISO PMID:9440625 | treatment, ISO PMID:25708446
- Il27 (interleukin 27): ameliorates, ISO PMID:27221901
- Ncr3 (natural cytotoxicity triggering receptor 3): ISO PMID:20550548; ISO PMID:23813131 | disease progression, ISO PMID:21168454 | treatment, ISO PMID:16322112; ISO PMID:21695691
- Ifnl3 (interferon, lambda 3): disease progression, ISO PMID:21615377; ISO PMID:24355007; ISO PMID:24376784; 4 more | susceptibility, ISO PMID:24646752 | treatment, ISO PMID:23730840; ISO PMID:25283962; ISO PMID:27027531; 1 more
- Krt8 (keratin 8): ISO PMID:15368451
- Cyp2d4 (cytochrome P450, family 2, subfamily d, polypeptide 4): ISO PMID:10435724
- Cldn1 (claudin 1): IEP PMID:21412800 | susceptibility, ISO PMID:19674288
- Cxcl10 (C-X-C motif chemokine ligand 10): ISO PMID:31127759
- Gpt (glutamic--pyruvic transaminase): ISO PMID:22922605
- Cd274 (CD274 molecule): ISO PMID:18086898
- Apoe (apolipoprotein E): severity, ISO PMID:12143056
- Isg15 (ISG15 ubiquitin-like modifier): treatment, ISO PMID:28036111
- Cpt1a (carnitine palmitoyltransferase 1A): ISO PMID:15685545
- Vdr (vitamin D receptor): treatment, ISO PMID:27263300
- Tlr4 (toll-like receptor 4): ISO PMID:26095186 | susceptibility, ISO PMID:26095186
- Mir107 (microRNA 107): ISO PMID:24429361
- Adipoq (adiponectin, C1Q and collagen domain containing): ISO PMID:26293833
- RT1-Hb-ps1 (RT1 class II, locus Hb, pseudogene 1): ISO PMID:28332201 | ameliorates, ISO PMID:27601657
- Ccl2 (C-C motif chemokine ligand 2): ISO PMID:24429361
- Zc3h12a (zinc finger CCCH type containing 12A): ISO PMID:21739451 | severity, ISO PMID:25225661
- Mx1 (MX dynamin like GTPase 1): exacerbates, ISO PMID:29271328 | treatment, IEP PMID:28036111; ISO PMID:25239021
- Ido1 (indoleamine 2,3-dioxygenase 1): ISO PMID:25605587
- Nfkb1 (nuclear factor kappa B subunit 1): disease progression, ISO PMID:26827631
- Prdx5 (peroxiredoxin 5): ISO PMID:32103340
- Foxp3 (forkhead box P3): ISO PMID:18673437
- Slc6a4 (solute carrier family 6 member 4): susceptibility, ISO PMID:26609890
- Ifna2 (interferon alpha 2): treatment, ISO PMID:17881538; ISO PMID:19152412; ISO PMID:21272456; 4 more
- RT1-Ba (RT1 class II, locus Ba): ISO PMID:9537846 | susceptibility, ISO PMID:8938158
- Klrk1 (killer cell lectin like receptor K1): disease progression, ISO PMID:21168454; ISO PMID:25148254 | treatment, ISO PMID:25965701
- Gstt1 (glutathione S-transferase theta 1): ISO PMID:17397002
- Slc11a1 (solute carrier family 11 member 1): disease progression, ISO PMID:14960532
- Il21 (interleukin 21): ameliorates, ISO PMID:24170093
- Ctla4 (cytotoxic T-lymphocyte-associated protein 4): treatment, ISO PMID:12696006
- Ppara (peroxisome proliferator activated receptor alpha): IEP PMID:15685545; ISO PMID:15685545
- Abcb11 (ATP binding cassette subfamily B member 11): disease progression, ISO PMID:22681771 | susceptibility, ISO PMID:29755014 | treatment, ISO PMID:29091211
- Mbl2 (mannose binding lectin 2): treatment, ISO PMID:18336595; ISO PMID:25956563
- Clec4m (C-type lectin domain family 4 member M): disease progression, ISO PMID:24283933
- Lep (leptin): IEP PMID:11336170
- Aicda (activation-induced cytidine deaminase): ISO PMID:20189883; ISO PMID:26219420 | disease progression, ISO PMID:26946048
- RT1-Ha (RT1 class II, locus Ha): disease progression, ISO PMID:24897020
- Ccl5 (C-C motif chemokine ligand 5): ISO PMID:15770052 | disease progression, ISO PMID:29703961 | severity, ISO PMID:12557141 | treatment, ISO PMID:15368437
- Cyp27b1 (cytochrome P450, family 27, subfamily b, polypeptide 1): severity, ISO PMID:21145801
- Igf2 (insulin-like growth factor 2): severity, ISO PMID:16750516
- Aurka (aurora kinase A): ISO PMID:20189883
- Cd226 (CD226 molecule): treatment, ISO PMID:21695691
- Plau (plasminogen activator, urokinase): ISO PMID:19628656
- Crp (C-reactive protein): ISO PMID:22333691
- Tlr3 (toll-like receptor 3): disease progression, ISO PMID:23220997; ISO PMID:29860675 | severity, ISO PMID:28480979 | susceptibility, ISO PMID:30321082 | treatment, ISO PMID:19674283; ISO PMID:23240626
- Abca1 (ATP binding cassette subfamily A member 1): severity, ISO PMID:28164591
- Ace (angiotensin I converting enzyme): ISO PMID:29641775 | treatment, IEP PMID:27147779; ISO PMID:17106926
- Cd163 (CD163 molecule): exacerbates, ISO PMID:26554542
- Il6 (interleukin 6): treatment, ISO PMID:27812403
- Spp1 (secreted phosphoprotein 1): treatment, ISO PMID:15868370
- Cd209d (CD209d molecule): ISO PMID:27348632
- Krt18 (keratin 18): disease progression, ISO PMID:22404726; ISO PMID:23820504; ISO PMID:30839434 | severity, ISO PMID:19333204
- Mir155 (microRNA 155): ISO PMID:29575671; ISO PMID:30852102
- Gpt2 (glutamic--pyruvic transaminase 2): ISO PMID:22922605
- Ccr5 (C-C motif chemokine receptor 5): disease progression, ISO PMID:12055576 | treatment, ISO PMID:12873822
- Stat3 (signal transducer and activator of transcription 3): severity, ISO PMID:17318196
- Ccnd1 (cyclin D1): ISO PMID:20189883
- Mir223 (microRNA 223): treatment, ISO PMID:28864162
- Tlr9 (toll-like receptor 9): ISO PMID:23026026 | severity, ISO PMID:19513613
- Il2 (interleukin 2): treatment, ISO PMID:12673448
- Xrcc1 (X-ray repair cross complementing 1): susceptibility, ISO PMID:29935355
- Itgb6 (integrin subunit beta 6): ISO from CTD PMID:18221819
- Smad4 (SMAD family member 4): ISO PMID:29924446
- Lepr (leptin receptor): ISO PMID:17060687
- Il17d (interleukin 17D): severity, ISO PMID:27875997
- Hp (haptoglobin): ISO from CTD PMID:16597321
- Mir146a (microRNA 146a): ISO PMID:25877355; ISO PMID:27147737
- RT1-Bb (RT1 class II, locus Bb): disease progression, ISO PMID:17489060
- RT1-Db1 (RT1 class II, locus Db1): ISO PMID:18925312 | disease progression, ISO PMID:17489060
- Gstm1 (glutathione S-transferase mu 1): ISO PMID:17397002
- Ifnl1 (interferon, lambda 1): ISO PMID:23071503 | ameliorates, ISO PMID:21145813; ISO PMID:30926417
- Il10 (interleukin 10): ISO PMID:26095186; ISO PMID:29247709 | susceptibility, ISO PMID:26095186 | treatment, ISO PMID:25708446
- Ccnd2 (cyclin D2): ISO PMID:20189883
- Adar (adenosine deaminase, RNA-specific): disease progression, ISO PMID:29906476 | treatment, ISO PMID:17979507; ISO PMID:19434718
- Ggt1 (gamma-glutamyltransferase 1): severity, ISO PMID:10934805
- Ang (angiogenin): ISO PMID:21848603
- Il18 (interleukin 18): disease progression, ISO PMID:19740312 | treatment, ISO PMID:25198668
- Il4 (interleukin 4): ISO PMID:23591975 | treatment, ISO PMID:22594992; ISO PMID:25708446
- Abcb1a (ATP binding cassette subfamily B member 1A): susceptibility, ISO PMID:26922556 | treatment, ISO PMID:29155127
- Lgals3 (galectin 3): ISO PMID:20189883
- Tnfrsf1a (TNF receptor superfamily member 1A): treatment, ISO PMID:21152182
- Usp18 (ubiquitin specific peptidase 18): treatment, ISO PMID:28036111
- Mir122 (microRNA 122): ISO PMID:24895202

Shown not to apply (3):
- Adar : no association, ISO PMID:26911666
- Vdr : no association, ISO PMID:26725771
- Il10 : no association, ISO PMID:29247709
